Organism: Gallus gallus
Source: Gene Ontology annotations
Aspect: molecular function
Evidence codes: IBA biological aspect of ancestor; IEA electronic annotation

Genes annotated directly (2):
- PCYOX1L: enables, IEA; IBA
- PCYOX1: enables, IEA; IBA

GO term: prenylcysteine oxidase activity
Catalysis of the reaction: S-prenyl-L-cysteine + O2 + H2O = a prenal + L-cysteine + H2O2.
Identifier: GO:0001735
Parent terms: is a oxidoreductase activity, acting on a sulfur group of donors, oxygen as acceptor
